# somite 23

Organism: Danio rerio
Source: ZFIN single-gene phenotypes, by affected structure or process
Aspect: zebrafish anatomy

Undifferentiated mesodermal component of early tail segment 23 or metamere, derived from paraxial mesoderm; forms the myotome, sclerotome and perhaps dermatome.

Genes whose perturbation gives this phenotype (1):
- supt6h (SPT6 homolog, histone chaperone and transcription elongation factor): (aplastic) supt6h<sbu2/sbu2> ZDB-PUB-070629-6

Identifier: ZFA:0000730
Parent terms: is a somite
